# Purpura

Organism: Homo sapiens
Source: Human Phenotype Ontology gene annotations

Purpura (from Latin: purpura, meaning purple) is the appearance of red or purple discolorations on the skin that do not blanch on applying pressure. They are caused by bleeding underneath the skin. This term refers to an abnormally increased susceptibility to developing purpura. Purpura are larger than petechiae.

Genes with this phenotype in their diseases (81):
- ACP5 (acid phosphatase 5, tartrate resistant): Spondyloenchondrodysplasia with immune dysregulation (OMIM:607944)
- ADA2 (adenosine deaminase 2): deficiency of adenosine deaminase 2 (OMIM:615688, 9/24)
- AIP (AHR interacting HSP90 co-chaperone): ACTH-secreting pituitary adenoma (OMIM:219090)
- ARL6IP6 (ARF like GTPase 6 interacting protein 6): Cutis marmorata telangiectatica congenita (ORPHA:1556, occasional)
- ARVCF (ARVCF delta catenin family member): 22q11.2 deletion syndrome (ORPHA:567, occasional)
- ATRX (ATRX chromatin remodeler): Cushing disease (ORPHA:96253, occasional)
- BCOR (BCL6 corepressor): Acute promyelocytic leukemia (ORPHA:520, frequent)
- BRAF (B-Raf proto-oncogene, serine/threonine kinase): Cushing disease (ORPHA:96253, occasional)
- C2 (complement C2): complement component 2 deficiency (OMIM:217000)
- C4A (complement C4A (Chido/Rodgers blood group)): complement component 4a deficiency (OMIM:614380)
- CALR (calreticulin): myelofibrosis (OMIM:254450); Primary myelofibrosis (ORPHA:824, occasional)
- CD109 (CD109 molecule): Fetal and neonatal alloimmune thrombocytopenia (ORPHA:853, frequent)
- CD81 (CD81 molecule): immunodeficiency, common variable, 6 (OMIM:613496, 1/1)
- CDH23 (cadherin related 23): Cushing disease (ORPHA:96253, occasional)
- CFH (complement factor H): hemolytic uremic syndrome, atypical, susceptibility to, 1 (OMIM:235400)
- CFHR1 (complement factor H related 1): hemolytic uremic syndrome, atypical, susceptibility to, 1 (OMIM:235400)
- CFHR3 (complement factor H related 3): hemolytic uremic syndrome, atypical, susceptibility to, 1 (OMIM:235400)
- COMT (catechol-O-methyltransferase): 22q11.2 deletion syndrome (ORPHA:567, occasional)
- CTLA4 (cytotoxic T-lymphocyte associated protein 4): Granulomatosis with polyangiitis (ORPHA:900, occasional)
- DNM1L (dynamin 1L): encephalopathy, lethal, due to defective mitochondrial peroxisomal fission 1 (OMIM:614388, 1/1)
- F8 (coagulation factor VIII): hemophilia A (OMIM:306700, 7/151)
- FCGR2C (Fc gamma receptor IIc (gene/pseudogene)): Immune thrombocytopenia (ORPHA:3002, frequent)
- FIP1L1 (factor interacting with PAPOLA and CPSF1): Acute promyelocytic leukemia (ORPHA:520, frequent)
- FYB1 (FYN binding protein 1): thrombocytopenia 3 (OMIM:273900, 1/1)
- GBA1 (glucosylceramidase beta 1): Gaucher disease perinatal lethal (OMIM:608013)
- GNA11 (G protein subunit alpha 11): Cutis marmorata telangiectatica congenita (ORPHA:1556, occasional)
- GNA14 (G protein subunit alpha 14): Kaposiform hemangioendothelioma (ORPHA:2122, frequent); Tufted angioma (ORPHA:1063, occasional)
- GP1BA (glycoprotein Ib platelet subunit alpha): Fetal and neonatal alloimmune thrombocytopenia (ORPHA:853, frequent); Bernard-Soulier syndrome (OMIM:231200)
- GP1BB (glycoprotein Ib platelet subunit beta): Fetal and neonatal alloimmune thrombocytopenia (ORPHA:853, frequent); 22q11.2 deletion syndrome (ORPHA:567, occasional); Bernard-Soulier syndrome (OMIM:231200)
- GP9 (glycoprotein IX platelet): Bernard-Soulier syndrome (OMIM:231200)
- HCK (HCK proto-oncogene, Src family tyrosine kinase): autoinflammation with pulmonary and cutaneous vasculitis (OMIM:620296, 1/1)
- HIRA (histone cell cycle regulator): 22q11.2 deletion syndrome (ORPHA:567, occasional)
- HLA-DPA1 (major histocompatibility complex, class II, DP alpha 1): Granulomatosis with polyangiitis (ORPHA:900, occasional)
- HLA-DPB1 (major histocompatibility complex, class II, DP beta 1): Granulomatosis with polyangiitis (ORPHA:900, occasional)
- HOXA11 (homeobox A11): radioulnar synostosis with amegakaryocytic thrombocytopenia 1 (OMIM:605432)
- IRF2BP2 (interferon regulatory factor 2 binding protein 2): Acute promyelocytic leukemia (ORPHA:520, frequent)
- ITGA2 (integrin subunit alpha 2): Fetal and neonatal alloimmune thrombocytopenia (ORPHA:853, frequent)
- ITGA2B (integrin subunit alpha 2b): Glanzmann thrombasthenia 1 (OMIM:273800); Fetal and neonatal alloimmune thrombocytopenia (ORPHA:853, frequent); Glanzmann thrombasthenia (ORPHA:849, occasional)
- ITGB3 (integrin subunit beta 3): Fetal and neonatal alloimmune thrombocytopenia (ORPHA:853, frequent); Glanzmann thrombasthenia (ORPHA:849, occasional)
- JAK2 (Janus kinase 2): myelofibrosis (OMIM:254450); Primary myelofibrosis (ORPHA:824, occasional)
- JMJD1C (jumonji domain containing 1C): 22q11.2 deletion syndrome (ORPHA:567, occasional)
- LYN (LYN proto-oncogene, Src family tyrosine kinase): autoinflammatory disease, systemic, with vasculitis (OMIM:620376, 3/3)
- MPL (MPL proto-oncogene, thrombopoietin receptor): myelofibrosis (OMIM:254450); Primary myelofibrosis (ORPHA:824, occasional)
- MVK (mevalonate kinase): Hyperimmunoglobulinemia D with periodic fever (ORPHA:343, occasional)
- MYD88 (MYD88 innate immune signal transduction adaptor): Waldenström macroglobulinemia (ORPHA:33226, occasional)
- NABP1 (nucleic acid binding protein 1): Acute promyelocytic leukemia (ORPHA:520, frequent)
- NLRP3 (NLR family pyrin domain containing 3): CINCA syndrome (ORPHA:1451, occasional)
- NPM1 (nucleophosmin 1): Acute promyelocytic leukemia (ORPHA:520, frequent)
- NR3C1 (nuclear receptor subfamily 3 group C member 1): Cushing disease (ORPHA:96253, occasional)
- NUMA1 (nuclear mitotic apparatus protein 1): Acute promyelocytic leukemia (ORPHA:520, frequent)
- ORAI1 (ORAI calcium release-activated calcium modulator 1): Stormorken-Sjaastad-Langslet syndrome (ORPHA:3204, very frequent)
- PML (PML nuclear body scaffold): Acute promyelocytic leukemia (ORPHA:520, frequent)
- PRF1 (perforin 1): Familial hemophagocytic lymphohistiocytosis (ORPHA:540, frequent)
- PRKAR1A (protein kinase cAMP-dependent type I regulatory subunit alpha): Acute promyelocytic leukemia (ORPHA:520, frequent)
- PROC (protein C, inactivator of coagulation factors Va and VIIIa): Severe hereditary thrombophilia due to congenital protein C deficiency (ORPHA:745, frequent); thrombophilia due to protein C deficiency, autosomal recessive (OMIM:612304)
- PROS1 (protein S): Severe hereditary thrombophilia due to congenital protein S deficiency (ORPHA:743, very frequent); thrombophilia due to protein S deficiency, autosomal recessive (OMIM:614514, 1/1); thrombophilia due to protein S deficiency, autosomal dominant (OMIM:612336)
- PRTN3 (proteinase 3): Granulomatosis with polyangiitis (ORPHA:900, occasional)
- PTPN22 (protein tyrosine phosphatase non-receptor type 22): Granulomatosis with polyangiitis (ORPHA:900, occasional)
- RARA (retinoic acid receptor alpha): Acute promyelocytic leukemia (ORPHA:520, frequent)
- RREB1 (ras responsive element binding protein 1): 22q11.2 deletion syndrome (ORPHA:567, occasional)
- RUNX1 (RUNX family transcription factor 1): hereditary thrombocytopenia and hematological cancer predisposition syndrome associated with RUNX1 (OMIM:601399, 1/1)
- SEC24C (SEC24 homolog C, COPII component): 22q11.2 deletion syndrome (ORPHA:567, occasional)
- SH2B3 (SH2B adaptor protein 3): myelofibrosis (OMIM:254450)
- STAT3 (signal transducer and activator of transcription 3): Acute promyelocytic leukemia (ORPHA:520, frequent)
- STAT5B (signal transducer and activator of transcription 5B): Acute promyelocytic leukemia (ORPHA:520, frequent)
- STIM1 (stromal interaction molecule 1): Stormorken-Sjaastad-Langslet syndrome (ORPHA:3204, very frequent)
- STX11 (syntaxin 11): Familial hemophagocytic lymphohistiocytosis (ORPHA:540, frequent)
- STXBP2 (syntaxin binding protein 2): Familial hemophagocytic lymphohistiocytosis (ORPHA:540, frequent)
- TBL1XR1 (TBL1X/Y related 1): Acute promyelocytic leukemia (ORPHA:520, frequent)
- TBX1 (T-box transcription factor 1): 22q11.2 deletion syndrome (ORPHA:567, occasional)
- TET2 (tet methylcytosine dioxygenase 2): Primary myelofibrosis (ORPHA:824, occasional)
- TFR2 (transferrin receptor 2): hemochromatosis type 3 (OMIM:604250)
- TOP2B (DNA topoisomerase II beta): B-cell immunodeficiency, distal limb anomalies, and urogenital malformations (OMIM:609296, 1/1)
- TP53 (tumor protein p53): Cushing disease (ORPHA:96253, occasional)
- TREX1 (three prime repair exonuclease 1): Aicardi-Goutieres syndrome 1 (OMIM:225750)
- UFD1 (ubiquitin recognition factor in ER associated degradation 1): 22q11.2 deletion syndrome (ORPHA:567, occasional)
- UNC13D (unc-13 homolog D): Familial hemophagocytic lymphohistiocytosis (ORPHA:540, frequent)
- USP48 (ubiquitin specific peptidase 48): Cushing disease (ORPHA:96253, occasional)
- USP8 (ubiquitin specific peptidase 8): Cushing disease (ORPHA:96253, occasional); ACTH-secreting pituitary adenoma (OMIM:219090)
- WAS (WASP actin nucleation promoting factor): Wiskott-Aldrich syndrome (OMIM:301000); Wiskott-Aldrich syndrome (ORPHA:906, frequent)
- ZBTB16 (zinc finger and BTB domain containing 16): Acute promyelocytic leukemia (ORPHA:520, frequent)

Further genes annotated to more specific terms (45):
- GIMAP5 (GTPase, IMAP family member 5)
- PTPRJ (protein tyrosine phosphatase receptor type J)
- TERT (telomerase reverse transcriptase)
- PAN2 (poly(A) specific ribonuclease subunit PAN2)
- GGCX (gamma-glutamyl carboxylase)
- NEU1 (neuraminidase 1)
- GP6 (glycoprotein VI platelet)
- P2RY12 (purinergic receptor P2Y12)
- F9 (coagulation factor IX)
- F2 (coagulation factor II, thrombin)
- COL5A1 (collagen type V alpha 1 chain)
- FERMT3 (FERM domain containing kindlin 3)
- COL5A2 (collagen type V alpha 2 chain)
- CASP10 (caspase 10)
- GNE (glucosamine (UDP-N-acetyl)-2-epimerase/N-acetylmannosamine kinase)
- PLCG1 (phospholipase C gamma 1)
- GFI1B (growth factor independent 1B transcriptional repressor)
- OCLN (occludin)
- SAMD9 (sterile alpha motif domain containing 9)
- RAB27A (RAB27A, member RAS oncogene family)
- USP18 (ubiquitin specific peptidase 18)
- COL3A1 (collagen type III alpha 1 chain)
- COL1A1 (collagen type I alpha 1 chain)
- DPP9 (dipeptidyl peptidase 9)
- TBXA2R (thromboxane A2 receptor)
- EMILIN1 (elastin microfibril interfacer 1)
- FUCA1 (alpha-L-fucosidase 1)
- ITPR3 (inositol 1,4,5-trisphosphate receptor type 3)
- CLCN7 (Cl-/H+ antiporter 7)
- NAGA (alpha-N-acetylgalactosaminidase)
- ETV6 (ETS variant transcription factor 6)
- LCP2 (lymphocyte cytosolic protein 2)
- VKORC1 (vitamin K epoxide reductase complex subunit 1)
- CHST14 (carbohydrate sulfotransferase 14)
- IFNG (interferon gamma)
- HPS6 (HPS6 biogenesis of lysosomal organelles complex 2 subunit 3)
- DCLRE1B (DNA cross-link repair 1B)
- GATA1 (GATA binding protein 1)
- HPS1 (HPS1 biogenesis of lysosomal organelles complex 3 subunit 1)
- TERC (telomerase RNA component)
- F13A1 (coagulation factor XIII A chain)
- ETHE1 (ETHE1 persulfide dioxygenase)
- F13B (coagulation factor XIII B chain)
- PEPD (peptidase D)
- SBDS (SBDS ribosome maturation factor)

Identifier: HP:0000979
Synonyms: Red or purple spots on the skin
Parent terms: is a Subcutaneous hemorrhage
Child terms with annotated genes: Macular purpura (91)
